Organism: Schizosaccharomyces pombe
Source: PomBase single-locus phenotype annotations

Genes whose perturbation gives this phenotype (1):
- ter1 (ncRNA): ter1-STEloop (nucleotide_mutation, Overexpression, Other) PMID:26305931; ter1-5 (nucleotide_mutation, Not assayed or wild type, Other) PMID:18157152; ter1-4 (nucleotide_mutation, Not assayed or wild type, Other) PMID:18157152; 1 more

Phenotype: abnormal telomeric repeat sequence
A phenotype in which the sequence of the telomeric repeating unit differs from normal.
Identifier: FYPO:0004914
Parent terms: is a abnormal phenotype
